DNA replication
Sus scrofa, Gene Ontology annotations

The cellular metabolic process in which a cell duplicates one or more molecules of DNA. DNA replication begins when specific sequences, known as origins of replication, are recognized and bound by the origin recognition complex, and ends when the original DNA molecule has been completely duplicated and the copies topologically separated. The unit of replication usually corresponds to the genome of the cell, an organelle, or a virus. The template for replication can either be an existing DNA molecule or RNA.

Identifier: GO:0006260
Parent terms: is a DNA metabolic process
Child terms with annotated genes: DNA-templated DNA replication (102); DNA damage tolerance (26); DNA replication, removal of RNA primer (3); DNA synthesis involved in DNA replication (22)
Aspect: biological process
Evidence codes: IBA biological aspect of ancestor; IEA electronic annotation

Genes annotated directly (2):
- RECQL (RecQ like helicase): involved in, IBA; IEA
- RECQL5 (RecQ like helicase 5): involved in, IBA; IEA

Genes annotated directly: involved in, IEA (56):
- DNA2 (DNA replication helicase/nuclease 2)
- RFC4 (replication factor C subunit 4)
- GRWD1 (glutamate rich WD repeat containing 1)
- MCM10 (minichromosome maintenance 10 replication initiation factor)
- RFC3 (replication factor C subunit 3)
- TWNK (twinkle mtDNA helicase)
- SLX4 (SLX4 structure-specific endonuclease subunit)
- POLA1 (DNA polymerase alpha 1, catalytic subunit)
- NFIB (nuclear factor I B)
- GINS3 (GINS complex subunit 3)
- ORC6 (origin recognition complex subunit 6)
- POLA2 (DNA polymerase alpha 2, accessory subunit)
- FAM111A (FAM111 trypsin like peptidase A)
- DONSON (DNA replication fork stabilization factor DONSON)
- POLD3 (DNA polymerase delta 3, accessory subunit)
- POLQ (DNA polymerase theta)
- MCM5 (minichromosome maintenance complex component 5)
- RFC1 (replication factor C subunit 1)
- ORC5 (origin recognition complex subunit 5)
- GINS4 (GINS complex subunit 4)
- ORC4 (origin recognition complex subunit 4)
- POLE (DNA polymerase epsilon, catalytic subunit)
- NFIC (nuclear factor I C)
- MCM2 (minichromosome maintenance complex component 2)
- POLG (DNA polymerase gamma, catalytic subunit)
- KIN (Kin17 DNA and RNA binding protein)
- NFIX (nuclear factor I X)
- ORC2 (origin recognition complex subunit 2)
- RTEL1 (regulator of telomere elongation helicase 1)
- MCM6 (minichromosome maintenance complex component 6)
- UPF1 (UPF1 RNA helicase and ATPase)
- ORC3 (origin recognition complex subunit 3)
- GINS2 (GINS complex subunit 2)
- AFG2A (AFG2 AAA ATPase homolog A)
- POLD4 (DNA polymerase delta 4, accessory subunit)
- WRNIP1 (WRN helicase interacting protein 1)
- NFIA (nuclear factor I A)
- HELB (DNA helicase B)
- CINP (cyclin dependent kinase 2 interacting protein)
- TYMS (thymidylate synthetase)
- RFC2 (replication factor C subunit 2)
- ATR (ATR serine/threonine kinase)
- ZPR1 (ZPR1 zinc finger)
- FYRD1 (FYRN and FYRC domains INO80 complex interactor 1)
- MCM7 (minichromosome maintenance complex component 7)
- POLD1 (DNA polymerase delta 1, catalytic subunit)
- POLE2 (DNA polymerase epsilon 2, accessory subunit)
- MCM3 (minichromosome maintenance complex component 3)
- GINS1 (GINS complex subunit 1)
- POLN (DNA polymerase nu)
- CDC45 (cell division cycle 45)
- RFC5 (replication factor C subunit 5)
- GMNC (geminin coiled-coil domain containing)
- POLD2 (DNA polymerase delta 2, accessory subunit)
- MCM4 (minichromosome maintenance complex component 4)
- AFG2B (AFG2 AAA ATPase homolog B)

Genes annotated directly: involved in, IEA; IBA (8):
RECQL4 BLM TICRR RPA1 WRN SSBP1 RPA2 RPA3

Genes annotated directly: involved in, IBA (4):
- TOP1 (DNA topoisomerase I)
- TOP1MT (DNA topoisomerase I mitochondrial)
- A0A8W4F7R9
- FEN1 (flap structure-specific endonuclease 1)

Further genes annotated to more specific terms (77):
- EXD2 (exonuclease 3'-5' domain containing 2)
- MSH2 (mutS homolog 2)
- EME2 (essential meiotic structure-specific endonuclease subunit 2)
- TOPBP1 (DNA topoisomerase II binding protein 1)
- TIPIN (TIMELESS interacting protein)
- FANCM (FA complementation group M)
- BOD1L1 (biorientation of chromosomes in cell division 1 like 1)
- MGME1 (mitochondrial genome maintenance exonuclease 1)
- RAD51C (RAD51 paralog C)
- LIG3 (DNA ligase 3)
- PRIM1 (DNA primase subunit 1)
- ZRANB3 (zinc finger RANBP2-type containing 3)
- EME1 (essential meiotic structure-specific endonuclease 1)
- GEN1 (GEN1 Holliday junction 5' flap endonuclease)
- TIMELESS (timeless circadian regulator)
- TK1 (thymidine kinase 1)
- DDX11 (DEAD/H-box helicase 11)
- PRIMPOL (primase and DNA directed polymerase)
- CDT1 (chromatin licensing and DNA replication factor 1)
- POLG2 (DNA polymerase gamma 2, accessory subunit)
- POLH (DNA polymerase eta)
- ZBTB1 (zinc finger and BTB domain containing 1)
- POLE4 (DNA polymerase epsilon 4, accessory subunit)
- UBE2N (ubiquitin conjugating enzyme E2 N)
- FAAP20 (FA core complex associated protein 20)
- SAMHD1 (SAM and HD domain containing deoxynucleoside triphosphate triphosphohydrolase 1)
- MAD2L2 (mitotic arrest deficient 2 like 2)
- POLI (DNA polymerase iota)
- DTL (denticleless E3 ubiquitin protein ligase homolog)
- CDC6 (cell division cycle 6)
- PARP1 (poly(ADP-ribose) polymerase 1)
- FBH1 (F-box DNA helicase 1)
- ATAD5 (ATPase family AAA domain containing 5)
- ETAA1 (ETAA1 activator of ATR kinase)
- XRCC3 (X-ray repair cross complementing 3)
- TONSL (tonsoku like, DNA repair protein)
- BRCA1 (BRCA1 DNA repair associated)
- MMS22L (MMS22 like, DNA repair protein)
- ORC1 (origin recognition complex subunit 1)
- ASF1A (anti-silencing function 1A histone chaperone)
- ATRX (ATRX chromatin remodeler)
- CENPX (centromere protein X)
- PCLAF (PCNA clamp associated factor)
- LIG1 (DNA ligase 1)
- HLTF (helicase like transcription factor)
- RAD18 (RAD18 E3 ubiquitin protein ligase)
- POLE3 (DNA polymerase epsilon 3, accessory subunit)
- CENPS (centromere protein S)
- RBBP8 (RB binding protein 8, endonuclease)
- CHRAC1 (chromatin accessibility complex subunit 1)
- A0A8W4F847
- REV1 (REV1 DNA directed polymerase)
- RFWD3 (ring finger and WD repeat domain 3)
- SMARCAL1 (SWI/SNF related, matrix associated, actin dependent regulator of chromatin, subfamily a like 1)
- PCNA (proliferating cell nuclear antigen)
- BRCA2 (BRCA2 DNA repair associated)
- TRAIP (TRAF interacting protein)
- RNASEH2A (ribonuclease H2 subunit A)
- SPRTN (SprT-like N-terminal domain)
- RNASEH1 (ribonuclease H1)
- MCMBP (minichromosome maintenance complex binding protein)
- EXO1 (exonuclease 1)
- WDHD1 (WD repeat and HMG-box DNA binding protein 1)
- MUS81 (MUS81 structure-specific endonuclease subunit)
- MRE11 (MRE11 homolog, double strand break repair nuclease)
- RAD51 (RAD51 recombinase)
- AKTIP (AKT interacting protein)
- REV3L (REV3 like, DNA directed polymerase zeta catalytic subunit)
- POLDIP2 (DNA polymerase delta interacting protein 2)
- POLK (DNA polymerase kappa)
- RRM1 (ribonucleotide reductase catalytic subunit M1)
- WDR18 (WD repeat domain 18)
- RAD50 (RAD50 double strand break repair protein)
- VCP (valosin containing protein)
- PRIM2 (DNA primase subunit 2)
- MCM9 (minichromosome maintenance 9 homologous recombination repair factor)
- FAM111B (FAM111 trypsin like peptidase B)
